Organism: Mus musculus
Source: miEAA, GO Annotations indirect mature

microRNAs (20):
mmu-miR-125a-5p mmu-miR-130b-3p mmu-miR-136-5p mmu-miR-142a-5p mmu-miR-149-5p mmu-miR-17-5p mmu-miR-181b-5p mmu-miR-24-3p mmu-miR-29b-2-5p mmu-miR-30e-5p mmu-miR-3110-5p mmu-miR-324-3p mmu-miR-340-5p mmu-miR-346-5p mmu-miR-351-5p mmu-miR-425-5p mmu-miR-5125 mmu-miR-541-5p mmu-miR-7b-5p mmu-miR-9-5p

microRNA set: receptor catabolic process (GO:0032801)
